TERBINAFINE
Homo sapiens, Probes & Drugs

Targets (9):
- LMNA (lamin A/C): biochemical pActivity 7.8
- SLC6A2 (solute carrier family 6 member 2): cellular pActivity 5.38
- CAWG_05553: cellular pActivity 5.59
- ADRA2A (adrenoceptor alpha 2A): cellular pActivity 5.46
- SQLE (squalene epoxidase): inhibitor; biochemical pActivity 6.37
- SIGMAR1 (sigma receptor chaperone 1): cellular pActivity 6.44
- RORC (RAR related orphan receptor C): biochemical pActivity 4.85
- CYP2D6 (cytochrome P450 family 2 subfamily D member 6 (gene/pseudogene)): cellular pActivity 6.7
- KCNH2 (potassium voltage-gated channel subfamily H member 2): inhibitor
